Gene list: Endothelial cell:Embryonic Brain
Species: Homo sapiens
Database: Enrichr library CellMarker Augmented 2021
Set type: marker genes of a cell type
Resource: http://biocc.hrbmu.edu.cn/CellMarker/

Genes (99):
FPR3, C1QB, RNASE1, GIMAP1, CALCRL, CSF1R, SHE, NOTCH4, LCP2, GPR34, TNFRSF1B, CLEC14A, ADORA3, ERG, CCL14, FLI1, CLDN5, VWF, CSF2RB, FGD5, TFEC, SCARF1, ARHGEF15, ZNF366, GJA4,
GIMAP8, ICAM2, BCL6B, CDH5, RNASE6, FLT1, MYCT1, EMCN, PLVAP, CLEC10A, FHL5, C1QA, TMEM176A, MMRN1, LYVE1, GIMAP4, CLEC9A, STAB1, ACVRL1, GPIHBP1, SELE, ROBO4, ABI3, ADCY4, SIGLEC1,
MS4A6A, WDFY4, CD93, CD14, GIMAP6, FCER1G, A2M, MSR1, TDRD10, TIE1, MPEG1, F13A1, RAMP3, CLEC1A, LRRC32, MS4A4A, PCDH12, TLR4, SLCO2B1, TAL1, APLNR, GIMAP5, ESAM, C1QC, TYROBP,
FGL2, SELP, CFLAR, VSIG4, ADGRF5, ECSCR, CD34, MYH11, FOLR2, BMX, LILRB5, MMRN2, SOX17, GGT5, CCL21, MRC1, GIMAP7, LAPTM5, CMKLR1, MS4A7, CD163, PECAM1, FCGR3A, GPR4
